Organism: Candidozyma auris
Source: Gene Ontology annotations
Aspect: molecular function
Evidence codes: IEA electronic annotation

Genes annotated directly (1):
- B9J08_001879: enables, IEA

GO term: tRNA (cytidine(32)-2'-O-ribose)-methyltransferase activity
Catalysis of the reaction: cytidine(32) in tRNA + S-adenosyl-L-methionine = 2'-O-methylcytidine(32) in tRNA + S-adenosyl-L-homocysteine + H+.
Identifier: GO:0106339
Synonyms: tRNA (cytidine 32-2'-O)-methyltransferase activity; tRNA (cytidine(32)-2'-O)-methyltransferase activity
Parent terms: is a tRNA (cytidine) methyltransferase activity
